GO term: obsolete L-kynurenine catabolic process
Species: Xenopus tropicalis
Database: Gene Ontology annotations
Description: OBSOLETE. The chemical reactions and pathways resulting in the breakdown of L-kynurenine, the L-enantiomer of the amino acid kynurenine (3-(2-aminobenzoyl)-alanine).
Identifier: GO:0097053
Synonyms: L-kynurenine breakdown; L-kynurenine catabolism; L-kynurenine degradation
Aspect: biological process
Evidence codes: IEA electronic annotation

Genes annotated directly (2):
- kyat3 (kynurenine aminotransferase 3): acts upstream of or within, IEA
- kynu (kynureninase): acts upstream of or within, IEA
